negative regulation of developmental process
Dictyostelium discoideum, Gene Ontology annotations

Any process that stops, prevents or reduces the rate or extent of development, the biological process whose specific outcome is the progression of an organism over time from an initial condition (e.g. a zygote, or a young adult) to a later condition (e.g. a multicellular animal or an aged adult).

Identifier: GO:0051093
Synonyms: down regulation of developmental process; down-regulation of developmental process; downregulation of developmental process
Parent terms: is a negative regulation of biological process; is a regulation of developmental process
Regulates: negatively regulates developmental process
Child terms with annotated genes: negative regulation of mitochondrial fusion (1); negative regulation of sporulation (1); negative regulation of cell differentiation (8); negative regulation of developmental growth (3); negative regulation of spore-bearing organ development (5); negative regulation of mitochondrial fission (1); negative regulation of aggregation involved in sorocarp development (1); negative regulation of spore germination (1)
Aspect: biological process
Evidence codes: IMP mutant phenotype; TAS traceable author statement

Genes annotated directly (3):
- gpaI (G-protein subunit alpha 9): acts upstream of or within, TAS PMID:15473840
- gdt1 (GDT family protein kinase): acts upstream of or within, IMP PMID:10793140
- gdt2 (GDT family protein kinase): acts upstream of or within, IMP PMID:15236669

Further genes annotated to more specific terms (15):
DDB_G0288147, prmt1, hbx4, rasG, ctnA, fszB, dimA, culB, dwwA, psiA, yelA, acgA, DDB_G0268162, alxA, warA
